Gene set: MP:0006354 abnormal fourth pharyngeal arch artery morphology
Species: Mus musculus
Database: Enrichr library MGI Mammalian Phenotype 2017
Set type: genes associated with a phenotype

Genes (15):
- Chd7 (chromodomain helicase DNA binding protein 7)
- Ece1 (endothelin converting enzyme 1)
- Edn1 (endothelin 1)
- Ednra (endothelin receptor type A)
- Foxc1 (forkhead box C1)
- Gbx2 (gastrulation brain homeobox 2)
- Kat6a (K(lysine) acetyltransferase 6A)
- Tbx1 (T-box 1)
- Ltbp1 (latent transforming growth factor beta binding protein 1)
- Mrtfb (myocardin related transcription factor B)
- Nrp1 (neuropilin 1)
- Plxnd1 (plexin D1)
- Ripply3 (ripply transcriptional repressor 3)
- Smad7 (SMAD family member 7)
- Vegfa (vascular endothelial growth factor A)
